microRNA set: MYO9A
Species: Homo sapiens
Database: miEAA, miRTarBase mature

microRNAs (7):
- hsa-let-7c-5p
- hsa-miR-21-5p
- hsa-let-7a-5p
- hsa-miR-615-3p
- hsa-miR-101-3p
- hsa-miR-27a-3p
- hsa-miR-128-3p
